Organism: Drosophila melanogaster
Source: Gene Ontology annotations
Aspect: molecular function
Evidence codes: IEA electronic annotation

Genes annotated directly: enables, IEA (22):
- Aldh-III (Aldehyde dehydrogenase type III)
- CG10096 (uncharacterized protein)
- CG10097 (uncharacterized protein)
- CG12268 (uncharacterized protein)
- CG1441 (uncharacterized protein)
- CG14893 (uncharacterized protein)
- CG17560 (uncharacterized protein)
- CG17562 (uncharacterized protein)
- CG30427 (uncharacterized protein)
- CG34342 (uncharacterized protein)
- CG4020 (uncharacterized protein)
- CG4770 (uncharacterized protein)
- CG5065 (uncharacterized protein)
- CG8303 (uncharacterized protein)
- CG8306 (uncharacterized protein)
- CG9010 (uncharacterized protein)
- CG9467 (uncharacterized protein)
- FarO (Fatty acyl-CoA reductase in oenocytes)
- Gapdh1 (Glyceraldehyde 3 phosphate dehydrogenase 1)
- Gapdh2 (Glyceraldehyde 3 phosphate dehydrogenase 2)
- Sgp (Sgroppino)
- wat (waterproof)

Further genes annotated to more specific terms (10):
- P5CDh1 (delta-1-Pyrroline-5-carboxylate dehydrogenase 1)
- Aldh (Aldehyde dehydrogenase)
- Ssadh (Succinic semialdehyde dehydrogenase)
- CG31075 (uncharacterized protein)
- CG8665 (uncharacterized protein)
- CG17896 (uncharacterized protein)
- P5CS (Delta[1]-pyrroline-5-carboxylate synthase)
- Aldh7A1 (Aldehyde dehydrogenase 7 family member A1)
- Adh (Alcohol dehydrogenase)
- P5CDh2 (delta-1-Pyrroline-5-carboxylate dehydrogenase 2)

GO term: oxidoreductase activity, acting on the aldehyde or oxo group of donors, NAD or NADP as acceptor
Catalysis of an oxidation-reduction (redox) reaction in which an aldehyde or ketone (oxo) group acts as a hydrogen or electron donor and reduces NAD or NADP.
Identifier: GO:0016620
Parent terms: is a oxidoreductase activity, acting on the aldehyde or oxo group of donors
Child terms with annotated genes: aldehyde dehydrogenase [NAD(P)+] activity (9); glutamate-5-semialdehyde dehydrogenase (NADP+) activity (1); methylmalonate-semialdehyde dehydrogenase (acylating, NAD+) activity (1); succinate-semialdehyde dehydrogenase [NAD(P)+] activity (1); glyceraldehyde-3-phosphate dehydrogenase (phosphorylating, [NAD(P)+] ) activity (4); alcohol-forming very long-chain fatty acyl-CoA reductase (NADP+) activity (17); alcohol-forming long-chain fatty acyl-CoA reductase (NADP+) activity (17)
